# PI3K events in ERBB4 signaling

Organism: Homo sapiens
Source: Harmonizome dataset Reactome Pathways
Set type: pathway
Association: protein-pathway associations from curated pathways
Measurement: association by literature curation

Genes (100):
- AGO1 (argonaute RISC component 1)
- AGO2 (argonaute RISC catalytic component 2)
- AGO3 (argonaute RISC catalytic component 3)
- AGO4 (argonaute RISC component 4)
- AKT1 (AKT serine/threonine kinase 1)
- AKT1S1 (AKT1 substrate 1)
- AKT2 (AKT serine/threonine kinase 2)
- AKT3 (AKT serine/threonine kinase 3)
- BAD (BCL2 associated agonist of cell death)
- BTC (betacellulin)
- CASP9 (caspase 9)
- CD19 (CD19 molecule)
- CD28 (CD28 molecule)
- CD80 (CD80 molecule)
- CD86 (CD86 molecule)
- CDKN1A (cyclin dependent kinase inhibitor 1A)
- CDKN1B (cyclin dependent kinase inhibitor 1B)
- CHUK (component of inhibitor of nuclear factor kappa B kinase complex)
- CREB1 (cAMP responsive element binding protein 1)
- EGF (epidermal growth factor)
- EGFR (epidermal growth factor receptor)
- ERBB2 (erb-b2 receptor tyrosine kinase 2)
- ERBB3 (erb-b2 receptor tyrosine kinase 3)
- ERBB4 (erb-b2 receptor tyrosine kinase 4)
- EREG (epiregulin)
- FGF1 (fibroblast growth factor 1)
- FGF10 (fibroblast growth factor 10)
- FGF16 (fibroblast growth factor 16)
- FGF17 (fibroblast growth factor 17)
- FGF18 (fibroblast growth factor 18)
- FGF19 (fibroblast growth factor 19)
- FGF2 (fibroblast growth factor 2)
- FGF20 (fibroblast growth factor 20)
- FGF22 (fibroblast growth factor 22)
- FGF23 (fibroblast growth factor 23)
- FGF3 (fibroblast growth factor 3)
- FGF4 (fibroblast growth factor 4)
- FGF5 (fibroblast growth factor 5)
- FGF6 (fibroblast growth factor 6)
- FGF7 (fibroblast growth factor 7)
- FGF8 (fibroblast growth factor 8)
- FGF9 (fibroblast growth factor 9)
- FGFR1 (fibroblast growth factor receptor 1)
- FGFR2 (fibroblast growth factor receptor 2)
- FGFR3 (fibroblast growth factor receptor 3)
- FGFR4 (fibroblast growth factor receptor 4)
- FOXO1 (forkhead box O1)
- FOXO3 (forkhead box O3)
- FOXO4 (forkhead box O4)
- FRS2 (fibroblast growth factor receptor substrate 2)
- FYN (FYN proto-oncogene, Src family tyrosine kinase)
- GAB1 (GRB2 associated binding protein 1)
- GRB2 (growth factor receptor bound protein 2)
- GSK3A (glycogen synthase kinase 3 alpha)
- GSK3B (glycogen synthase kinase 3 beta)
- HBEGF (heparin binding EGF like growth factor)
- IRS1 (insulin receptor substrate 1)
- IRS2 (insulin receptor substrate 2)
- KIT (KIT proto-oncogene, receptor tyrosine kinase)
- KITLG (KIT ligand)
- KL (klotho)
- KLB (klotho beta)
- LCK (LCK proto-oncogene, Src family tyrosine kinase)
- MAPKAP1 (MAPK associated protein 1)
- MDM2 (MDM2 proto-oncogene)
- MIR26A1 (microRNA 26a-1)
- MIR26A2 (microRNA 26a-2)
- MLST8 (MTOR associated protein MLST8)
- MOV10 (Mov10 RNA helicase)
- MTOR (mechanistic target of rapamycin kinase)
- NR4A1 (nuclear receptor subfamily 4 group A member 1)
- NRG1 (neuregulin 1)
- NRG2 (neuregulin 2)
- NRG3 (neuregulin 3)
- NRG4 (neuregulin 4)
- PDGFA (platelet derived growth factor subunit A)
- PDGFB (platelet derived growth factor subunit B)
- PDGFRA (platelet derived growth factor receptor alpha)
- PDGFRB (platelet derived growth factor receptor beta)
- PDPK1 (3-phosphoinositide dependent protein kinase 1)
- PHLPP1 (PH domain and leucine rich repeat protein phosphatase 1)
- PHLPP2 (PH domain and leucine rich repeat protein phosphatase 2)
- PIK3CA (phosphatidylinositol-4,5-bisphosphate 3-kinase catalytic subunit alpha)
- PIK3CB (phosphatidylinositol-4,5-bisphosphate 3-kinase catalytic subunit beta)
- PIK3CD (phosphatidylinositol-4,5-bisphosphate 3-kinase catalytic subunit delta)
- PIK3R1 (phosphoinositide-3-kinase regulatory subunit 1)
- PIK3R2 (phosphoinositide-3-kinase regulatory subunit 2)
- PIK3R3 (phosphoinositide-3-kinase regulatory subunit 3)
- PTEN (phosphatase and tensin homolog)
- PTPN11 (protein tyrosine phosphatase non-receptor type 11)
- RICTOR (RPTOR independent companion of MTOR complex 2)
- RPS6KB2 (ribosomal protein S6 kinase B2)
- THEM4 (thioesterase superfamily member 4)
- TNRC6A (trinucleotide repeat containing adaptor 6A)
- TNRC6B (trinucleotide repeat containing adaptor 6B)
- TNRC6C (trinucleotide repeat containing adaptor 6C)
- TRAT1 (T cell receptor associated transmembrane adaptor 1)
- TRIB3 (tribbles pseudokinase 3)
- TSC2 (TSC complex subunit 2)
- VAV1 (vav guanine nucleotide exchange factor 1)

Link: http://www.reactome.org/PathwayBrowser/#/R-HSA-1250342
